GO term: zinc chaperone activity
Species: Danio rerio
Database: Gene Ontology annotations
Description: Binding to and delivering zinc ions to a target protein.
Identifier: GO:0140827
Synonyms: zinc carrier activity
Parent terms: is a metallochaperone activity
Aspect: molecular function
Evidence codes: IBA biological aspect of ancestor; IDA direct assay

Genes annotated directly (1):
- zng1a (Zn regulated GTPase metalloprotein activator 1A): enables, IDA (part of protein maturation; has input UniProtKB:Q4QRK0) PMID:35584702; IBA
